Organism: Homo sapiens
Source: miEAA, miRPathDB GO Biological process mature

microRNAs (10):
- hsa-miR-144-5p
- hsa-miR-135a-5p
- hsa-miR-203a-3p
- hsa-miR-26b-5p
- hsa-miR-26a-5p
- hsa-miR-146a-5p
- hsa-miR-144-3p
- hsa-miR-124-3p
- hsa-miR-138-5p
- hsa-miR-199a-5p

microRNA set: response to angiotensin
